Organism: Homo sapiens
Source: Harmonizome dataset DisGeNET Gene-Phenotype Associations
Set type: phenotype
Association: gene-phenotype associations curated from genetic association studies
Measurement: genetic association by data aggregation from genome-wide association and other genetic association studies

Genes (21):
- SMN2 (survival of motor neuron 2, centromeric)
- TBCD (tubulin folding cofactor D)
- EXOSC3 (exosome component 3)
- KMT2B (lysine methyltransferase 2B)
- UBA1 (ubiquitin like modifier activating enzyme 1)
- ADPRS (ADP-ribosylserine hydrolase)
- NOP56 (NOP56 ribonucleoprotein)
- TSPYL1 (TSPY like 1)
- BCHE (butyrylcholinesterase)
- SMN1 (survival of motor neuron 1, telomeric)
- KCNC1 (potassium voltage-gated channel subfamily C member 1)
- SH3TC2 (SH3 domain and tetratricopeptide repeats 2)
- MYBPC1 (myosin binding protein C1)
- SLC52A2 (solute carrier family 52 member 2)
- SLC52A3 (solute carrier family 52 member 3)
- OPTN (optineurin)
- KCNK9 (potassium two pore domain channel subfamily K member 9)
- ASAH1 (N-acylsphingosine amidohydrolase 1)
- AIFM1 (apoptosis inducing factor mitochondria associated 1)
- VCP (valosin containing protein)
- AGTPBP1 (ATP/GTP binding carboxypeptidase 1)

Gene list: Fasciculation, Tongue
Link: https://www.disgenet.org/browser/0/1/0/C0239548
